# abnormal tricuspid valve annulus morphology

Organism: Mus musculus
Source: Mouse Genome Informatics, Mammalian Phenotype annotations of single-gene genotypes

any structural anomaly of the fibrous ring of the tricuspid valve that attaches the cusps of tricuspid valve to the heart, and which consists of portions of the fibrous scallops of the anterior cusp (infundibular cusp), the posterior cusp (marginal cusp), and the septal cusp (medial cusp)

Genes whose perturbation gives this phenotype (1):
- Pdlim7 (PDZ and LIM domain 7): Pdlim7<Gt(OST445990)Lex>/Pdlim7<Gt(OST445990)Lex> PMID:24278323

Identifier: MP:0010621
Synonyms: abnormal right atrioventricular valve annulus morphology; abnormal right AV valve annulus morphology; abnormal tricuspid valve anulus morphology
Parent terms: is a abnormal tricuspid valve morphology
